Disease: muscular disease
Species: Danio rerio
Database: Alliance of Genome Resources disease annotations
Description: A musculoskeletal system disease that affects the muscles.
Identifier: DOID:0080000
Synonyms: muscle disorder; muscle disorders; muscular diseases
Parent terms: is a musculoskeletal system disease; is a neuromuscular disease
Child terms with annotated genes: Gamstorp-Wohlfart syndrome (2); Chanarin-Dorfman syndrome (2); glycogen storage disease X (1); very long chain acyl-CoA dehydrogenase deficiency (2); Carey-Fineman-Ziter syndrome (1); Marinesco-Sjogren syndrome (1); Ehlers-Danlos syndrome kyphoscoliotic type 2 (1); arthrogryposis multiplex congenita (80); Uruguay faciocardiomusculoskeletal syndrome (2); familial periodic paralysis (12); diaphragm disease (62); systemic primary carnitine deficiency disease (3); myofascial pain syndrome (2); myotonic disease (37); fibromyalgia (34); muscle tissue disease (739); chronic fatigue syndrome (22); Rhabdomyolysis (7); Muscle Rigidity (12); Mitochondrial DNA Depletion Syndrome, Myopathic Form (1); Myalgia (2); Musculoskeletal Pain (2); Muscle Weakness (14); Craniomandibular Disorders (4); Contracture (38); Muscle Spasticity (23); tendinitis (5)
Further genes annotated only to more specific terms: 901
Evidence codes: IEA electronic annotation

Associated genes (48):
- acaca (acetyl-CoA carboxylase alpha): implicated via orthology, IEA based on pod-2 (Cel)
- acacb (acetyl-CoA carboxylase beta): implicated via orthology, IEA based on pod-2 (Cel)
- adra2a (adrenoceptor alpha 2A): marker via orthology, IEA based on Adra2a (Rno)
- afg2b (AAA ATPase AFG2B): implicated via orthology, IEA based on AFG2B (Hsa)
- alas1 (5'-aminolevulinate synthase 1): marker via orthology, IEA based on Alas1 (Rno)
- ampd3a (adenosine monophosphate deaminase 3a): implicated via orthology, IEA based on AMPD3 (Hsa)
- ampd3b (adenosine monophosphate deaminase 3b): implicated via orthology, IEA based on AMPD3 (Hsa)
- ap1g1 (adaptor related protein complex 1 subunit gamma 1): implicated via orthology, IEA based on AP1G1 (Hsa)
- atp2a2a (ATPase sarcoplasmic/endoplasmic reticulum Ca2+ transporting 2a): implicated via orthology, IEA based on ATP2A2 (Hsa)
- atp2a2b (ATPase sarcoplasmic/endoplasmic reticulum Ca2+ transporting 2b): implicated via orthology, IEA based on ATP2A2 (Hsa)
- casq1a (calsequestrin 1a): implicated via orthology, IEA based on CASQ1 (Hsa)
- casq1b (calsequestrin 1b): implicated via orthology, IEA based on CASQ1 (Hsa)
- clu (clusterin): implicated via orthology, IEA based on CLU (Hsa)
- col1a1a (collagen, type I, alpha 1a): marker via orthology, IEA based on Col1a1 (Rno)
- col1a1b (collagen, type I, alpha 1b): marker via orthology, IEA based on Col1a1 (Rno)
- cpt2 (carnitine palmitoyltransferase 2): implicated via orthology, IEA based on CPT2 (Hsa)
- ctsba (cathepsin Ba): marker via orthology, IEA based on Ctsb (Rno)
- ctsbb (cathepsin Bb): marker via orthology, IEA based on Ctsb (Rno)
- cyp2y3 (cytochrome P450, family 2, subfamily Y, polypeptide 3): implicated via orthology, IEA based on CYP2C8 (Hsa)
- fasn (fatty acid synthase): implicated via orthology, IEA based on fasn-1 (Cel)
- hmgcra (3-hydroxy-3-methylglutaryl-CoA reductase a): implicated via orthology, IEA based on HMGCR (Hsa)
- hmgcrb (3-hydroxy-3-methylglutaryl-CoA reductase b): implicated via orthology, IEA based on HMGCR (Hsa)
- hmox1a (heme oxygenase 1a): marker via orthology, IEA based on Hmox1 (Rno)
- ifnlr1 (interferon lambda receptor 1): implicated via orthology, IEA based on Il10ra (Rno)
- il10 (interleukin 10): implicated via orthology, IEA based on Il10 (Rno)
- il10ra (interleukin 10 receptor subunit alpha): implicated via orthology, IEA based on Il10ra (Rno)
- itga7 (integrin subunit alpha 7): implicated via orthology, IEA based on ITGA7 (Hsa)
- lpla (lipoprotein lipase a): implicated via orthology, IEA based on LPL (Hsa)
- mb (myoglobin): marker via orthology, IEA based on Mb (Rno)
- myod1 (myogenic differentiation 1): implicated via orthology, IEA based on Myod1 (Rno)
- myog (myogenin): marker via orthology, IEA based on Myog (Rno)
- ngfa (nerve growth factor a (beta polypeptide)): implicated via orthology, IEA based on Ngf (Rno)
- ngfb (nerve growth factor b (beta polypeptide)): implicated via orthology, IEA based on Ngf (Rno)
- nmt1a (N-myristoyltransferase 1a): implicated via orthology, IEA based on nmt-1 (Cel)
- nmt2 (N-myristoyltransferase 2): implicated via orthology, IEA based on nmt-1 (Cel)
- obscna (obscurin, cytoskeletal calmodulin and titin-interacting RhoGEF a): implicated via orthology, IEA based on OBSCN (Hsa)
- obscnb (obscurin, cytoskeletal calmodulin and titin-interacting RhoGEF b): implicated via orthology, IEA based on OBSCN (Hsa)
- prkcda (protein kinase C, delta a): marker via orthology, IEA based on Prkcd (Rno)
- prkcdb (protein kinase C, delta b): marker via orthology, IEA based on Prkcd (Rno)
- ptn (pleiotrophin): marker via orthology, IEA based on Ptn (Rno)
- serping1 (serpin peptidase inhibitor, clade G (C1 inhibitor), member 1): implicated via orthology, IEA based on SERPING1 (Hsa)
- si:zfos-411a11.2 (si:zfos-411a11.2): implicated via orthology, IEA based on CYP2C8 (Hsa)
- slc16a1a (solute carrier family 16 member 1a): implicated via orthology, IEA based on SLC16A1 (Hsa)
- slc16a1b (solute carrier family 16 member 1b): implicated via orthology, IEA based on SLC16A1 (Hsa)
- slc26a2 (solute carrier family 26 member 2): implicated via orthology, IEA based on SLC26A2 (Hsa)
- timd4 (T cell immunoglobulin and mucin domain containing 4): marker via orthology, IEA based on Havcr1 (Rno)
- tnr (tenascin R (restrictin, janusin)): implicated via orthology, IEA based on TNR (Hsa)
- tubg1 (tubulin, gamma 1): implicated via orthology, IEA based on TUBG1 (Hsa)
